biotin transport
Mus musculus, Gene Ontology annotations

The directed movement of biotin into, out of or within a cell, or between cells, by means of some agent such as a transporter or pore. Biotin is cis-tetrahydro-2-oxothieno(3,4-d)imidazoline-4-valeric acid; the (+) enantiomer is very widely distributed in cells and serves as a carrier in a number of enzymatic beta-carboxylation reactions.

Identifier: GO:0015878
Synonyms: vitamin B7 transport; vitamin H transport
Parent terms: is a monocarboxylic acid transport; is a vitamin transport; is a nitrogen compound transport; is a sulfur compound transport
Child terms with annotated genes: biotin import across plasma membrane (2)
Aspect: biological process
Evidence codes: IBA biological aspect of ancestor; IEA electronic annotation; IMP mutant phenotype; ISO sequence orthology; ISS sequence or structural similarity

Genes annotated directly (3):
- Abcg2 (ATP binding cassette subfamily G member 2 (Junior blood group)): involved in, IMP PMID:17145775
- Slc27a1 (solute carrier family 27 (fatty acid transporter), member 1): involved in, IEA; ISO
- Slc5a6 (solute carrier family 5 (sodium-dependent vitamin transporter), member 6): involved in, ISS; IBA; ISO; IEA
